PMC4503685-pone.0126566.s004.xls-LBH589 Vs Blank down-Unnamed 18
Homo sapiens, Enrichr library Rummagene signatures

Study: PMC4503685
Set type: gene sets mined from supplementary tables of open-access papers
Resource: https://rummagene.com/

Labelled down (903):
CEP170, DRC8, L3MBTL3, P2RX4, CRYM, TBC1D24, LRRC8C, TMEM11, UBA5, HOXC4, PLEKHA7, SEC14L1, PRH2, TSKU, ALX3, NBL1, SPNS3, ULBP3, NMNAT3, SMAD1, ADAM9, DNAJC27, ADGRD1, ACOT11, S100A3,
TIMM9, CERS2, CHST5, LUZP1, MPDZ, RORA, PXT1, LOXL1, SARNP, ULBP1, LHX4, MCMDC2, BCAR3, TMEM222, RCOR3, S100A4, LPIN1, RTN4RL2, DSG1, ARHGEF5, DNAJA4, PXN, SDCBP2, CDC27, FAM151A,
CXXC4, TFIP11, ATP2C2, RNF145, MUC20, KMT2E, PEX26, PCDHA9, RNF157, GAD1, STAG2, ANKRD37, RREB1, ACSM5, SLC46A1, ARSJ, PPP1R14B, FOXO6, KIFC1, KIF26B, TMPO, PRKRA, CAPN1, MLLT6, ASRGL1,
KRT39, IL18RAP, TMEM102, LYZ, SLC20A2, SYT2, CDK14, TPM1, DIS3L2, EOLA2, SMIM12, BDNF, TMEM154, GSTCD, RPRM, PRB1, BZW2, MARCHF10, HOXC5, FAM184B, TAS2R14, CALHM1, HSD11B2, ARHGAP23, CRADD,
PRRT3, CHKB, COG5, TAS2R46, RABL2A, CD27, WDR13, TMEM44, CNDP1, TPM4, FKBP1C, ANKRD45, PTPRN2, PCED1B, HIVEP1, KDM5C, DLG1, LRP8, PTGER3, DRD2, DEPDC1, ANXA2R, RNF7, RCCD1, SYNE1,
PPT2, RAET1L, CC2D2B, FGGY, CNPY2, SPTBN5, FAM174B, KIZ, SMIM14, TAS2R20, BACE1, ZRANB2, PDGFC, OSMR, ANKEF1, SUN2, DAB1, SNX29P2, PREP, NANOS3, NCKAP5, BAZ2B, CHRNB3, PKP4, KBTBD11,
PITPNM2, RPS6KA2, CHFR, STEAP2, ZNF260, KCNRG, WEE2, LDHA, SPINT1, CDH13, WWOX, SYN3, MPDU1, TOMM20L, NKX2-2, HDGFL3, KRT73, RAD51D, SHROOM3, CD68, MAPK6, SOX15, HOXC11, EIF4E, NETO1,
EYA4, PCDHA1, UBB, DPM1, NRSN2, COXFA4L2, TNFRSF10B, NTM, TMEM98, MICOS10-NBL1, GRM4, SMN2, MANEA, LRATD2, ZBED5, BBS4, MAP4K3, LAMA5, MME, IQGAP2, PAX8, ITPR3, TSHZ3, KCNE3, PNP,
OVOL1, TMX2, HOXC6, MEAF6, FBXL13, PRMT5, IFITM2, ZBTB37, SETD1B, MORC2, GRIN2A, DENND11, MSANTD2, FBXL22, MBP, TAS2R36, FOXM1, CDKN2B, MTRFR, KCNJ4, SNX29, CNOT10, G3BP1, SIRPG, PNPO,
MAP6, GALNT2, EMC6, FBXO24, KCNG1, LIMD2, MEF2C, DAPK1, OXA1L, RPLP0, EOLA1, AGA, HM13, MED11, TNFRSF10D, EPCAM, NUTM2A, CREB1, ST3GAL1, PDPK1, MDK, CARD14, RYR3, PDCD6, BUD13,
TMEM204, SNAP25, OGFR, ABCC5, L3MBTL2, ADAMTS9, AASDHPPT, OAZ2, BAALC, UPRT, RO60, TICAM2, CFAP52, POGLUT1, RIMBP2, ZNF354A, TFAM, LRFN2, PKN2, NDST1, STARD7, IZUMO3, WLS, KLF6, FAR2,
ZNF790, UGT3A2, MYO9A, ZNF521, KCNB2, HMGA2, DIPK2B, AHI1, MYOZ3, LMX1B, HNF4A, GNG5B, TK2, ANKS3, ZSCAN12, TRAM2, CFL2, NT5C, MMP2, TAX1BP3, GATA2, MELTF, REPIN1, LPIN2, CALHM2,
MRPS9, BMP8A, PRKAG2, LRRK1, CSRP1, TMEM147, CCNDBP1, HOXC9, PBX2, LMX1A, BOLA3, TTLL3, TAS2R31, NAIP, NARF, WDR86, SEMA6A, AGK, GAREM1, ECD, ABCA3, CLRN1, GLIPR1, MICOS10, AP1G2,
ELFN1, ARMC7, VPS53, ACTA2, SPTBN1, TAS2R33, FAM170B, RNPS1, SKAP1, ZBED3, ZBTB47, AMFR, VLDLR, CKAP4, EPHA5, SOX11, TRAF3IP2, CHD1L, HIF1A, MAL2, NT5C3B, OR2A7, RBP2, TAS2R50, TNFSF10,
PTPRD, FKBP4, NKTR, TMED7-TICAM2, PPP2R5C, DMAC2L, TMEM161B, IP6K2, ENOX1, NR6A1, CRYZ, TMEM184C, HIKESHI, ACSF3, RAET1E, PRB4, STARD13, POU5F1B, PLXNC1, UQCC2, PPFIA1, NSUN2, RNF144A, PTPRB, SLC24A5,
KIF20B, ZFHX4, AGAP3, KLHL27, ASH2L, ERICH3, BANP, SLC27A6, ST7, KHDC1L, MSL1, ADAM20, P2RX5, PCBP1, VWA8, LUC7L2, BRINP3, RHNO1, ITPR2, ZEB1, MACROD1, CHRFAM7A, NHSL1, RBMX, TEX26,
EZHIP, MAP3K4, CAMTA1, MAP4K5, EXO5, ZBTB1, CYP19A1, ANP32A, PEF1, ZFYVE28, RSRC1, ZBTB20, IPO4, PPP4R1, CRPPA, EXOSC10, SEC62, EBF1, G6PC3, VRK2, UBQLN1, SBF2, SORD, FAS, G0S2,
ITGB1, ZDHHC4, LINC02210-CRHR1, TMEM220, SHISA6, POU2F2, PTPRJ, LEPR, TAS2R19, TGFB3, DTYMK, HOXD3, IFITM3, XPA, ZNF513, SAPCD1, SPCS3, LSM3, KCNIP1, PPA2, KHDRBS3, TMPRSS6, TNFRSF10C, IKBKB, RBM5,
ANKRD10, L3MBTL4, MEIS1, MRPL44, CENATAC, PRB2, FABP5, ZNF205, TLK2, DLX6, PDPK2P, PKNOX2, EPB41L4A, FMC1, PPFIA2, RABGAP1L, THSD7A, DHRS4L1, SLC12A2, SLC2A9, RNF41, WARS2, SOX12, NCKIPSD, RAET1G,
RNASEH1, SRSF2, KRT23, BACH1, RSBN1L, PKIA, ARID4B, UACA, COL4A3, RABL2B, DPH6, CMPK1, TENM2, ENG, OPLAH, AKAP13, TMEM150C, SERF1B, LYPD1, CIITA, IFT140, CDKN2A, CIRBP, UBE2E1, DHRS4,
REV3L, FGF1, ENTPD3, MZT2B, METTL4, KLRC4-KLRK1, THTPA, DOK6, FMR1, RBM12B, MFSD11, TMEM254, RFX5, MAP3K14, SGCA, MTERF1, DLGAP1, SERPINH1, TMEM209, TENM4, MARVELD3, NOTCH1, FOXP1, JAM2, STAT4,
SERF1A, USP3, PCDHA2, NUTM2F, NAF1, ANXA5, PHLDA3, LSAMP, EDIL3, DIAPH3, APBB2, SLC30A4, SORCS3, SBK1, EIF1B, TGIF2, DIP2A, FANCL, SLC35F3, CHRNA7, TYW3, KCNN3, TNFRSF10A, HMGN3, UTY,
MOSMO, CSMD2, ZNF354B, PROSER2, ANP32CP, CENPV, GDNF, FGF11, HYCC2, DUT, APBA1, PSMB7, NDUFB2, TTC39C, SLC3A2, LMF1, LSG1, CLSTN2, BMP8B, MYCBP2, ST8SIA6, SET, DHX29, TMPRSS7, LINGO1,
DMAC2, RRM1, CPT1B, SOX2, LEO1, DCUN1D1, TGFB2, NUTM2B, HYDIN, HAS2, MZF1, JAK1, SIRPB1, SOCS2, DCAF8, OR2A1, DUS4L, MPC1, DARS1, BCL2L1, FABP5P3, DNM3, FEM1B, PCBP2, HCN1,
EPN3, CNN3, P4HA2, MACROD2, TMEM165, RBP1, UGT3A1, HAPSTR1, MYNN, ULBP2, PNISR, REC8, UBE2I, GLDC, PCDHA5, ODAD2, NAXD, WDR4, PAK5, NUTM2D, NCAM1, ZNF407, LLGL2, MARVELD1, PDE4DIP,
SUPT6H, FRG1, IGF1R, PYCR1, GNG5, SEC24B, LY6E, NOP56, NAPA, JAZF1, BACE2, PCDHA4, NRXN3, UBTF, CHMP1A, CCND2, TP53, ZNF593, GPAT4, ADAM21, PCOLCE, FARP1, CAMK4, MAMDC2, KCNV1,
CD63, RFFL, EGFLAM, CLNK, RIPK2, RAB1C, CD48, SPRY4, GALNT7, GPR65, SLC30A8, GNAS, SNX17, CCDC85A, TM7SF3, PPP1R3B, NUTM2E, RCHY1, ZFP2, AEBP2, TIAL1, CYP3A5, ITGB2, C1RL, SHMT2,
DYNLRB2, PRH1, FAM193A, PANK1, TMEM64, SLC16A1, ATP5MC2, ACACA, SIX3, SVIL, POC1B, ATP10B, GAPDHS, WRAP53, UNK, CNTNAP2, NUP107, PRB3, SLC17A6, RHOBTB2, TEX264, ZNF598, MIDEAS, TPCN2, PGM2L1,
SPPL2C, PLEKHA2, NUTM2G, PDE6B, ARIH1, FBXW8, MIA3, FBXO43, ABCD4, TRHDE, VIM, SACS, TIPE3, FMC1-LUC7L2, ZMYND10, MTA1, INO80D, COG7, POC1B-GALNT4, CLCA4, SRSF1, ORC2, DCHS1, MTHFS, SRSF10,
CD81, CLCN7, PCDHA3, KLRK1, NNT, PDIA5, CLK1, SETSIP, SPECC1, DEAF1, MAN1B1, MAGI2, PDE5A, ABLIM2, FOXP4, MAPT, KCNMB2, KCNMA1, PDSS1, MEIS2, TAS2R45, AOAH, PCDHA7, SYT1, CTBP1,
PPP2R5A, DHRS4L2, SYNM, NDUFS1, SLC25A21, MDM2, WIPF1, LPGAT1, ACAA1, CELF2, DHRS13, GALNT4, CFAP100, KDM1A, MSTO1, CEBPA, VPS33B, LRRC75A, LRP11, DSG4, KAT6B, TRIM13, MTHFD2, PCDHA8, ALDH1A3,
SDK1, MYO1D, PTPRG, MZT2A, DPH5, NEU4, CHD2, HEXIM2, PCBP3, ITPA, KHDC1, GRPR, FAM20A, LIX1L, TM4SF1, MYRIP, ALDH1L2, SMN1, RIPOR2, TRIM52, SLC25A29, MATR3, PTCH1, FOXJ1, FKBP1A,
RPLP0P6, PCDHA6, RTN1, GNG12, BRI3BP, CAMTA2, NQO2, SCFD2, ZFPM1, RASAL2, NRXN1, KCNJ15, HINT1, SATB2, ULK4, ANKRD11, CRHR1, POU5F1, TARS1, TAS2R13, GABRA6, PFDN1, PCDHA10, NPSR1, TAS2R43,
OSBPL10, RUNX2, CTNS, CD44, BRD1, CBY1, ZEB2, MED14, MSR1, IPO13, SLCO5A1, ZNF710, GABPB1, FAM219B, BCAT1, ATP11A, MRPS2, LIPA, CUL4A, HAUS1, HAND2, PCDH9, SRD5A3, AVL9, MPC2,
ICA1, CLSPN, BAZ1A, NAALADL2, TUBA4A, ASIC2, RAB1B, ATL3, CHST6, BHLHE40, NEGR1, BID, OR2A4, ADNP, UFSP2, LRR1, AREG, RNF185, DNAAF8, ATOX1, SSUH2, SMO, OR2A42, APBB1, GNPDA2,
ACTBL2, PDE4D, NR2F2, ZNF346, KCNMB1, FLG2, FSTL4, RC3H1, HOXC10, TCF7L2, TMED7, CS, SPOPL, AIDA, ALDH1A2, PLEKHA6, NIPA1, ATPAF2, COPB2, TFAP2A, CDC42BPB, FOXN3, ARHGDIA, SYT13, TAS2R30,
NEK11, DLEC1, CASP1
